# THIAMYLAL

Organism: Homo sapiens
Source: DGIdb

Targets (4):
- KCNJ11 (potassium inwardly rectifying channel subfamily J member 11): TEND, TdgClinicalTrial
- GABRA1 (gamma-aminobutyric acid type A receptor subunit alpha1): TEND, TdgClinicalTrial
- KCNJ8 (potassium inwardly rectifying channel subfamily J member 8): TEND, TdgClinicalTrial
- GABRG3 (gamma-aminobutyric acid type A receptor subunit gamma3): TTD
